Organism: Rattus norvegicus
Source: Reactome, Enrichment Map gene sets
Note: members projected from human orthologs

Genes (38):
Agrn, Cts7l2, Ext1, Ext2, Extl2, Extl3, Gpc1, Gpc2, Gpc3, Gpc4, Gpc5, Gpc6, Hpse, Hpse2, Hs2st1, Hs3st1, Hs3st2, Hs3st3a1, Hs3st3b1, Hs3st4, Hs3st5, Hs3st6, Hs6st1, Hs6st2, Hs6st3,
Ids, Idua, Naglu, Ndst1, Ndst2, Ndst3, Ndst4, Sdc1, Sdc2, Sdc3, Sdc4, Sgsh, Slc35d2

Pathway: Heparan sulfate heparin (HS-GAG) metabolism
Identifier: 10185731
